Gene set: FOXA2-19822575-HepG2-human
Species: Homo sapiens
Database: Harmonizome dataset ChEA Transcription Factor Binding Site Profiles
Study: PMID:19822575
Set type: transcription factor binding site profile
Association: gene-transcription factor binding site profile associations from low-throughput or high-throughput transcription factor functional studies
Measurement: association by data aggregation

Genes (2935):
IRF2, HDAC4, HPCAL1, ITPR1, ATG7, LRCH3, DIS3L2, RGS19, EPHA2, MBP, RPA3, DCUN1D3, CREB3L1, DAPK3, USP31, PRKCH, CHPT1, NXPH2, BMPR2, ITPA, ACSL3, ITSN1, AFF3, C4BPB, SEC31A,
UGT1A8, FAM171A1, ZNF609, ADAMTS19, FSTL4, NOTCH2NLA, VEGFB, MRPS26, TGIF1, RAB37, LRP1, ABCC8, ALCAM, PHKB, ABCC4, PLPPR1, SMC1A, PHF8, MCM9, RPS19, TGFA, SERINC5, PEMT, BDH1, PPM1K,
AKT2, INPP4A, ACOT12, SLC29A3, DOT1L, GALNT10, NBPF1, LIMA1, ORAI1, EZR, CTDSP2, MYO10, ICOSLG, WDFY1, NUPR1, PPP1CB, SLC44A4, AKAP6, FGFR2, TLE1, TRIM42, NDRG4, FERMT2, SPECC1L, MTTP,
SAMD14, NMT1, LPIN1, TRIM6-TRIM34, OPTN, CDK15, CAMK1D, TSGA10IP, LRRC28, PDSS2, SZRD1, RAP2A, ARHGAP26, WASL, HNF1A, STAM2, LIMD1, MYO5C, BNIP5, ACLY, USP53, SH3BP4, MORN4, NCMAP, UPF2,
PPTC7, CCNL2, FGG, ZNF507, AHDC1, ZKSCAN1, FOXC1, ZC3H18, C1orf198, GRAMD1B, GTF2E2, ZNF3, FHIT, TOM1L1, DLG5, SRF, KCTD3, SLIT3, XRRA1, ACADSB, KLF7, CACNA1E, DYNC1LI1, DRG1, TNFRSF19,
MACROD1, AK7, SFXN5, MAMDC2, GUCA1B, TACC2, SERPINA6, TTC9B, CGNL1, SNRPN, GALNTL6, KPNA6, TXNDC12, RBM47, DEPTOR, TBC1D14, COL5A2, AHCY, NR1D2, FCHSD2, TNIK, DOCK4, LDHD, FAM184A, VAV3,
ETV5, SARS1, AP5S1, MVB12B, DNAJB13, XG, ZFP30, ZDHHC14, ATF2, BCAS1, ABLIM1, CCDC93, TSGA10, TMEM131, DENND5B, EFNA1, C16orf89, RAB4A, DLL1, CUTC, ERLIN1, SOBP, YTHDF1, TMCC1, MICU1,
DHRS2, UBXN1, GRIN3A, BTBD8, HADHB, HNRNPM, ANXA5, EDIL3, MLH3, HNMT, SNAP25, MAB21L3, PIK3CB, PCOLCE2, LTBP3, DYNLRB1, P2RY8, CMPK2, DSP, FOCAD, SYNE1, ACKR2, RORA, USP34, PRKCE,
DOK2, CDK5RAP1, CEP68, H2BC13, SYBU, NOS1AP, MALSU1, HYCC2, GLUD1, ENPP2, RIMS4, PDE8A, EIPR1, UGT2A3, SLC45A4, ATP12A, PLD5, ACACA, EFCAB3, PPP1R14A, RANBP9, HBP1, GRB2, GAK, STAG1,
EIF4E, NPM2, ERC1, GSTO1, AKR1C2, A1CF, TMC5, MTMR7, LRRC69, PGC, FRRS1, INSR, TXLNG, CDH15, XPR1, CTSH, POLN, RASSF3, RNF144B, PPFIA1, DSCAML1, C2, ZGPAT, A2M, SLC26A5,
LCP1, NRXN3, PERP, SGK3, PJA2, NKD1, INTS1, LAMB4, CLPX, GMDS, KCNB2, ETS2, EAPP, SLCO4A1, PIK3CA, CPLX2, PCED1B, DYNC1I2, AHSG, PLXNB1, PROC, SCRN3, BFSP1, SRSF6, IGFBP7,
MAP3K4, FHDC1, RAP1GAP, ERI3, TET3, RBFOX1, ZFYVE27, SCARB2, CFLAR, PGAP3, PCK1, AFAP1, CHDH, SLC22A23, PYGL, SLC24A3, ISM1, ATF7IP2, FGA, STARD7, CYP4F12, SLC47A1, CRISPLD2, TMEM135, UNC13D,
VNN3P, ARHGAP35, PLTP, TEP1, HSP90AA1, CEP85L, BBOX1, FBXO41, OSBPL6, CNKSR3, HNRNPUL1, COPE, CUEDC1, ILF3, PURG, PPP4R3B, TBC1D4, PLD1, CDC23, TBL1X, SERPINA1, CNRIP1, CAVIN1, CWC27, KTN1,
GANAB, CRCP, LIG4, C8B, MIPEP, TLE5, MAP4K3, CLIP1, ALDH5A1, EYA2, KLF5, ELL, CMIP, RALGPS1, BTN2A2, DIP2C, PEAK1, PDE1A, ACSL1, ZNF638, XBP1, SLC8A1, TJP1, HFM1, ARRDC2,
ST6GALNAC1, ZNRF1, TACR1, GATA6, JADE2, ZFAT, FIGN, COL9A1, DLC1, GZF1, KCNT2, MBNL2, NECTIN2, ZNF644, NOX3, MAST4, PRMT5, NMT2, PNPLA7, CARD16, POLE2, MISP, UPP2, ANXA2, HSP90AB1,
JPH1, TXLNA, TRIM33, KLHDC10, KATNIP, TMEM182, NOL10, CSAD, ST3GAL3, DPH6, SLC4A5, PHACTR1, JPT2, THUMPD3, GGT1, FIBCD1, MTMR14, TTLL9, ABHD13, RPS6KA3, VIL1, KIF5A, LHX4, WDR37, FGF1,
MMP24, MSH2, PRORP, LNX1, MAPT, ABHD17B, ST3GAL1, GPC6, SLC17A9, CLASP1, USP39, UBR5, WBP1L, PLPP1, VIP, GNG4, KIAA1217, PRDM10, BLVRA, DEK, SYN3, SLC66A2, KCND3, RAB10, HROB,
ST18, ZFHX3, RAB3IL1, SUFU, GALNT13, BRD3, TPRG1L, ST7, ETV6, TCN1, EIF4A1, PCGF5, KIF3B, PRR4, PLEKHM2, GORASP2, PALB2, STXBP6, NAGLU, SEMA6A, CCL16, NEK2, TSNARE1, NDE1, ADGRL3,
NELFCD, LURAP1L, ABLIM2, ZNF329, C2orf76, PRPF6, PLCB1, GARNL3, VDAC1, DNMT3B, BMP7, PDHX, NTAQ1, ITGA2, OSBPL10, CDC27, TM9SF3, DNAH3, THYN1, CASP10, HELZ, DLG2, FLYWCH2, TANK, CALHM4,
CD302, GNA12, LIN28B, WNT3, CMC2, RBM28, CTIF, HNF1B, BCL11A, HNRNPLL, APOA4, STX3, ATP6V0D1, TRIB3, ASXL2, ANKRD1, RASSF10, CPSF4L, SPRY1, RIN3, ID3, LCLAT1, QDPR, PPFIBP1, XXYLT1,
PPP1R27, HMGCR, CPA1, MRGPRF, RNF125, AXIN1, NDRG3, TLK1, PELP1, CASZ1, LCMT1, ERICH1, LSAMP, FUT8, RARA, CHAC1, IQSEC1, ZNF503, RNF8, PDZD7, UBC, DLGAP1, UGDH, MYH9, SYNE2,
ARIH1, NIPAL2, PDLIM1, RNF139, S100P, PAM16, TPCN1, SP140L, FOXN2, LNPEP, CDC42BPG, NTAN1, SLC35C1, MIEN1, SLC25A26, USP25, ITIH2, CPS1, TMEM87A, CA14, FAM177A1, WBP1, MAP2, ATXN10, HID1,
SLC25A21, ADAM21, FANCC, EIF2B3, TGFBR2, SAMD4A, VWA8, MFHAS1, KCNE3, TRAM2, ZCCHC8, TFF3, TCF7L2, ALG11, DGKE, TTC39C, DMPK, MAP4K5, ACP2, GDI2, GLIS1, ITGA11, ZSWIM5, ITGA6, TGM2,
DTNB, PTPN21, MFNG, ASPSCR1, TNFRSF8, DNAI1, SKI, PSMB7, CFAP74, ZC3H7B, NTN4, PGF, KRT18, SERTAD2, NFATC3, ATE1, TNFAIP3, EXPH5, C4BPA, CPNE8, PTCHD4, PLAT, CLDN15, LOC392145, EPHA1,
CD109, PSAP, DHX16, ABHD2, SLC22A1, SLC20A2, FRMD3, GOLGA1, TENM2, GAMT, EPHB4, RANBP3, BICC1, SLC5A10, CXCL2, TNRC18, PLEKHA4, ELOVL6, AK2, RFX6, SLC39A7, DNPH1, GLI3, PDE4DIP, XRCC5,
SUGCT, MYH14, TMEM37, HDLBP, PCCA, KIF1B, NCAPD2, JADE3, ADAM22, EMP2, DIPK1A, PTK7, PPP6R3, NT5DC1, FRAS1, TUBGCP2, AGPAT5, CHST15, SPAG9, MFSD11, IFIT1B, LSM4, SLCO2B1, CERS2, CFAP210,
SDC2, CMTM8, AMBP, PNKP, MYO18A, SFPQ, SNX25, CCDC91, TRAM1, OSBP, ARSG, DIP2B, IGFBP1, METAP1, GXYLT2, SCHIP1, AADACL4, PC, SRPK1, CD99, TEX14, G6PC3, NUGGC, RALA, STK3,
MYOM3, RSL1D1, FKBP6, SLC10A1, PLXNB2, WDR70, DST, ST6GAL1, PCIF1, GLTP, ERO1A, ADK, ATXN1, LRRC8D, ADNP2, LRP10, ATP8B2, RGS10, VCAM1, SLC2A8, ZBTB39, ZBTB14, MARK4, PPP6R2, MLIP,
PTPN13, NUAK1, SNX27, HK1, AIMP1, LHFPL2, LGR5, CDAN1, MYBPC1, SLCO1A2, LGR4, TMEM178A, PEAK3, BPIFB2, TSC22D1, EFNB1, EPN3, MAPKAP1, POR, BCL2L1, SETD5, DUSP11, ARSB, SLC22A7, SYNGR3,
TANGO6, PSMB2, CHRDL2, CCN2, TXNIP, KLF6, CSRP1, SIK2, ISM2, DENND4B, TNKS, SELENOP, POLR1D, RASSF4, CFAP20, HSD17B2, KCNJ11, SULT1C4, SMAD4, TSPAN8, PAPOLA, SNX16, RBMS1, EFL1, LIMK2,
CDKN2AIP, TOMM20L, AFF1, CD44, MYOF, S100A16, XRCC4, TBC1D5, TK2, MTIF3, ERGIC1, NEK6, TIMM23, CACNA2D3, LHPP, GOT2, TEF, SNX30, BRD7, IFT46, SECISBP2, TRAP1, DNASE1L3, UROC1, PCBP1,
ADAP2, TMEM45B, WASF2, AKAP9, HMGN4, WDR46, RUNX1, SPOCK3, TGM1, MGAT5, TNS2, PRXL2C, S1PR2, MESP1, SLX4IP, VPS8, PPP1R9A, NDUFA6, RGL1, AARS1, TMEM59, VAC14, IGFBP5, BACH2, CCDC57,
C3, FNDC7, PARD3B, LRPPRC, CWF19L2, UNC93A, RAB30, ELP1, TLN2, SACS, WWOX, ROS1, AMDHD2, AXIN2, MORC4, CIAO2A, RTL3, DENND4A, SGPP1, DBNL, CLPTM1L, RRM2, RBP4, MICAL2, VPREB1,
MPL, NPY4R, ULBP2, TIPARP, JCHAIN, PEX14, FBXL17, SOCS2, KIZ, RTKN, MICA, HACD2, KCNH7, XPA, NUDT18, RGS7, ZNF148, CTSZ, FOXP2, UQCC1, CHST12, INSIG2, HTR3B, ETFB, PDE9A,
SRCAP, APOO, FAM13C, C17orf58, EXOC4, PRKN, ZRANB3, IPPK, IGDCC3, ABCB4, MOB3B, FOXK1, SLC25A13, ADD1, ARID4B, SNX24, DENND2B, INPP4B, PKIG, YPEL2, KCNQ1, PTK2, SQSTM1, SELENOO, ZNF121,
TMED9, CNST, NME7, CDR2, ZBTB25, SEMA4G, NRP1, TMEM140, SLC6A11, EPB41L5, IGFALS, SAE1, PRIM1, LARP1, MTRFR, LPXN, SORT1, SPATA25, HPS4, VAV2, MICU3, ARHGAP17, UBE2V1, CAPG, CAB39,
ASXL1, PARD3, SMIM8, HDAC1, NPR3, TSG101, TASP1, ACER3, CD3E, HAGH, ATP6V0E1, POLB, AK5, ZNF440, GRID2, TECTB, CRK, KLF3, URI1, RFTN1, METTL9, MED13L, ANO10, RABGGTA, HLCS,
SH3RF1, C14orf93, PSAT1, CLEC10A, ARNT2, PPP3CA, RAB24, FGD4, PRM3, FYN, ZNF321P, NMBR, NUP85, PPARGC1A, MAML2, ACSM1, MTA3, ECHDC1, SLC23A2, MECR, PLXNA2, SRBD1, SERPINE1, ABCA1, RPRD1B,
METAP1D, PLEKHB1, MICAL3, ATP8B4, PDE4D, NBEA, CCR6, SCNN1B, INPP1, WEE1, GBF1, ZBTB17, SLC16A10, TBX2, INPP5B, SPATA13, MAPK9, DNM3, SPINT1, SUPT16H, TBC1D8, RNF43, ILRUN, DUSP3, COLEC11,
PLCD3, HPSE2, NAV2, ZNF362, DOCK6, SHROOM3, CEACAM16, FBXO25, RIPOR2, CBR3, STX16, NRSN1, ZNF771, CSPP1, APOB, ARL5A, NMS, SASH3, ANAPC5, PRPF18, FADS3, RNASEH2B, DNMBP, CCDC12, CALD1,
BANK1, H2AC17, CSMD1, RALY, UBASH3B, ZNF585B, VPS26C, CHD7, MRPS10, MAGI3, SORBS1, MAN2C1, HLF, ABTB3, ITGB3, FN3K, DNAH9, NRP2, HM13, SLC38A3, UBR1, PKDCC, ELOVL5, CENATAC, GCNT2,
UNC5CL, MICU2, CREBL2, RIPK1, CEBPZ, B4GALT1, RPL18A, GTSF1L, RIGI, MMP9, BOK, MYO1D, DKK1, CMKLR1, CHL1, PPP2R2B, EXTL1, WDCP, MEF2D, LGALS8, RUNX2, DOP1B, ATP13A3, C4orf17, KRT39,
ADCY5, NODAL, CACNA1H, BPHL, USF3, GAS2, RTL8C, HTT, ZNHIT2, SCARA5, BCL9, BDP1, ATPSCKMT, RALGDS, TJP2, APLP2, NFIA, MUC5AC, TF, GBP6, SLC39A11, HUNK, PXN, MEOX1, CDIP1,
HERPUD1, CACNG4, IFT54, UBAP2, PTPRF, SCRIB, PLEKHA6, NFYA, ADGRG6, ESYT1, DDIT4, NINJ1, HABP4, NFIX, ABCC1, HTRA2, NEURL1, MREG, MACF1, ITGA10, DAB1, PIGL, CTNND2, TINAGL1, B3GALT4,
IL1RAPL2, RANGAP1, NUDT19, TGOLN2, TRIM9, MRPL14, CCDC43, PHACTR3, DCAF7, DUS2, RNF24, JUP, TLE4, SEZ6L, SLC38A2, ECHDC3, CTDSP1, PLG, RAI1, GFOD1, TEKT5, PPP1R1B, ADGRG7, KIAA0319L, LRRC75A,
ZNF318, RAD21, IFT52, CD28, MANSC1, CCDC142, DRC7, CPOX, SOX13, TTBK1, ARHGEF3, EDNRA, RBM26, ADIPOR2, LRCH1, ULK4, ALG9, RNF26, NAGPA, NRAP, NBN, PRIM2, SRGAP3, MYH6, NAALADL2,
SLC16A12, RIC8B, IRF9, CERS6, ELAPOR1, FRK, DGAT2, MACC1, EPS15L1, MAT1A, FAXDC2, HECTD4, SIAH2, MRPL41, AGO2, NEDD1, HS1BP3, FAM53B, STX5, FAAP20, NFATC2, UNC5B, H2BC11, TNNT2, ITGB5,
SEL1L, ENPP1, CORO1C, COBLL1, UROS, LYPD6B, BTN3A2, SRARP, ERN1, SDR9C7, S100A13, EFCAB11, PEPD, ACOT7, CPE, SLC25A12, CCDC40, ALDH3A1, SLA2, NIN, LMF1, SORBS3, RND1, UAP1, ACSF2,
SPPL3, PIK3IP1, NCOA2, MIR646HG, PLEKHH2, ZC3H12A, BMPR1B, CDK5RAP2, CRYBA2, SBK1, CDC50A, HECW1, CNOT6L, ERI2, ROBO1, IL15RA, MAPK14, ATG2A, DPH5, LRRC1, GSS, COL18A1, ABCG5, DHRSX, CHEK2,
DEFB124, NOL4L, RCAN3, MAGI2, ANKRD55, SNX29, SERPINF2, DISC1, TNFAIP8, ARID3A, TMEM263, LRMDA, PIGZ, TOX, CCM2, LCOR, SRSF4, RAPGEF4, MTMR12, THADA, PPP2R5A, PTPRN2, FEZF1, IL17RC, USP43,
CREB3L3, CBFA2T2, NCOA3, DHX8, NDUFC2, DOCK5, ERCC8, ABHD12B, XRN1, STAT6, AFG3L2, AKAP12, NUP133, PSMA1, IL1RAPL1, EIF2AK3, ATL2, KALRN, AGFG1, KIF16B, MVK, PITX2, PLPP3, TRIM44, TTC7A,
ARL3, BORCS5, SKP2, EXOC6, NLRC5, RBM23, JAML, ERBB2, CITED2, TANC1, CCDC148, AMBRA1, MNX1, LITAF, ARFGEF2, NXN, TBC1D9, BNIP3, ULK1, RAI14, RFK, TEX2, SLC44A3, STRN, RBM39,
CACNB4, PRR18, CRIM1, SHROOM1, ABCF2, CLEC16A, MTHFS, ATP7B, USP7, BCL2, ZNF250, GNAO1, TCF12, PCNX1, SESTD1, HOOK2, ODAD2, CDS2, PAH, TMEM94, THRAP3, TRIM40, LPIN2, CAPRIN2, FETUB,
ASAP3, UTRN, DAAM1, MORN5, ITGB6, SERPINA4, NUDT13, TYW1, WWC3, BCR, PRG2, DNTTIP1, SLC22A2, EHBP1, RPGRIP1, GPX2, SRD5A2, SANBR, RFX2, SLX4, GNA13, MAFK, PRIMA1, ZNF22-AS1, ARHGEF26,
UCKL1, FLI1, RNASEH2C, NEDD9, PPP4R1, ZFP36, BMF, ZMYND8, ADGRL2, ENO1, TNP2, ZFAND5, ABHD8, SLC25A45, EPB41L4B, CUL4A, TBX3, C1QTNF3, HIF1A, HS2ST1, DAAM2, ABCA5, OVOL2, ATG4B, DTNBP1,
TEAD3, MPPED2, CA8, VPS13D, OSBP2, HSPG2, AGPAT4, MYRIP, GNAQ, HK2, PDZD8, MRTFA, UBALD2, HDAC11, WWP2, MSI2, TBXAS1, FAM107B, LLGL2, ESR1, SOCS5, CIITA, SLC66A3, ETV4, GNG7,
ZKSCAN3, MTCL1, STAT1, SERINC3, KCNMA1, POLR3B, ST6GALNAC2, PSTPIP2, RPN2, CNNM2, CEP128, CEBPB, KDF1, PID1, IDI1, ASB1, MLXIPL, EMSY, F2, PGS1, SYT1, MPZL3, H4C12, CNNM1, GTF2H5,
TEFM, KIF25, STMN1, BICRA, ANP32A, CNGB1, SPTLC3, WNK4, NRL, SLC7A8, MGAT5B, SNAPC5, TMEM175, SOX9, LDLR, CLU, PDLIM5, GPSM2, KDM2B, POU2AF1, TRIM26, GGA3, LRRC27, RAD51B, TBC1D1,
FBP1, PRR23E, POP7, PTGDR2, KDM1A, NCEH1, ATAD2, EGLN1, MIDEAS, SAMD8, CP, LYRM4, SPSB1, CASKIN2, FGL1, DENND1A, SEMA7A, PRDX3, SNX5, SNX6, KLRK1, ZNF490, ZNFX1, SRCIN1, BAZ1A,
PRPSAP1, SPATC1, SMAD3, CCDC102A, MRPS28, PHACTR2, FST, ARHGAP5, COA3, ADAMTSL3, ABCB1, CASP5, ADRA1D, HSPA9, SLC35H1, SLC67A2, HSPA4, CEMIP2, PSME1, JUNB, EIF2S2, CYGB, MED1, RFFL, ALLC,
AGPS, NDUFS5, PIGU, HCG27, DEAF1, KHK, ZNRF3, NXPE3, FIP1L1, QRSL1, NUDCD1, SUSD1, LIPC, CRTAC1, PRRT1, ANK2, ZC3H4, GNAT1, VKORC1, ANXA4, ZC3H3, MRPL36, PPARG, UCP3, WAC,
KPNA3, STRA13, HYDIN, ADARB2, LAMA3, SOX12, DENND11, ELK4, CDKAL1, CREBZF, DSG4, ZFPM1, LIFR, PELI2, MAN1A1, CTNND1, SNRPB, PPM1H, PSME4, MAML3, RAPGEF1, PARP12, TBC1D20, JAG1, PRKD1,
PRND, FNDC3B, CAPZB, FABP1, FCER1G, OXR1, SCAPER, PBLD, PITPNC1, TEX30, LOXL2, ABHD12, ZC3H7A, MAD1L1, APOA1, SFXN4, RBBP8NL, TUBGCP6, CBX4, SUCLG2, CHCHD10, TLCD4, RALGAPA2, GP9, LASP1,
AURKB, NR0B2, TRAPPC13, SP5, LYZ, GAB1, STIM1, ADCY7, FYB2, KLC2, NEK10, ARAP2, DUSP10, DRC10, LRRC20, CPN1, EZH1, AFDN, ZNF334, EPC2, USP18, SLC9A8, BCAS4, ATG4C, YTHDC1,
LRP11, SPPL2A, MAP4K4, SNRNP35, PALLD, IGF2R, FRMD4A, CABLES1, ATF7, SLC16A5, NCOA6, NUDT7, ME3, GTF3C2, NUDT9, ZEB2, PMM2, PIP4K2A, FOXN4, NPEPPS, CTNNA3, SOX6, RFTN2, MEP1A, HMGCS2,
NEDD4L, KCTD1, VWA1, PIK3C2B, DCAF8, SULT2B1, FAM169A, SPRING1, DHRS4, NPAS1, ABCC3, CYP3A43, TUBA1C, ZFP36L2, STARD10, EI24, SMCO4, SPINK1, ADSS1, PAWR, FILIP1L, CBLL1, EDARADD, FGB, TOP2A,
SARS2, DCC, INPP5J, CAPN10, TBC1D16, CYTH1, CFAP61, PGM1, MERTK, KRT7, THBS4, UCP2, DGKI, RCN1, RPS6KA5, BAG6, TBCE, MLLT3, CDH23, LZIC, IRAK2, OSTN, GSN, HAPSTR1, HOOK1,
MRPL33, HIBADH, FAM149A, PTPRM, JAKMIP2, EPB41, DCAF11, ECE1, EEIG1, ZNF182, EARS2, SPIRE2, PPP1R16B, ZBTB2, PKD2L1, ACSL5, TIGD2, PDGFRL, PTPN1, STX8, ITGA3, CLIC4, LRRC42, TM4SF19, PTP4A1,
DHX58, CNPY3, NEBL, GOLGA7B, MOGAT1, NR1D1, DHCR24, MIPOL1, CSTL1, STK24, RGS12, SGMS1, SCFD2, INO80C, GOLM1, GABPB1, SDR39U1, FTO, NAALADL1, VRK1, GGCX, RALGAPA1, PLEKHM3, HTATSF1, JAKMIP1,
ATRN, INTS6, RELN, NFE2L2, TMCO4, NRCAM, IL6R, PDXDC1, PNRC2, TBX4, UQCC2, HSF2BP, RRP8, CEP250, FANK1, GANC, ZFAND2A, FNIP2, VAX2, MIA2, LINGO2, SCAND3, TLDC2, CBX7, TACR3,
ABCC6, PRDM16, ALG14, SUPT3H, VWA3B, FGF19, ERGIC3, ALDH6A1, CCDC60, SLC25A33, SMYD3, TAF3, TMEM127, PACSIN3, CXADR, PACS1, TUFT1, ARHGEF1, CCP110, FAF1, CAPN11, PCTP, ACSS1, CDH2, SGK2,
CCDC102B, ESRRG, TOM1, ACOXL, CBLC, CDK19, RBKS, TESC, SYCP2L, ENTPD2, ALS2, MCHR1, ECT2, B3GALT1, ALPK2, INHBC, TTI1, OGA, CTNNBIP1, AIG1, BRMS1, RSF1, ADD3, CDC6, PPP4R2,
AJUBA, NHERF1, TMEM105, STOM, AGAP1, CCNB1IP1, TMEM53, CORO7, PTAFR, SPRED2, TXN, NID1, KIN, CASD1, PPP2R1B, DAGLA, RBM20, RNF144A, COL4A4, PSD3, ACOX1, RAD23B, OVGP1, TSPAN15, COMMD3,
DCDC2, MUC17, CHD9, CSMD2, SCAP, RBPMS, DNAAF2, TRAF3, AKAP1, KPNA2, LGR6, STX18, USP24, PCDH15, LEO1, CXXC5, GPR157, PCGF6, HMGCL, KIF3C, DUSP13B, MOCS2, ERCC6, HEXIM2, SYTL3,
IL17REL, FAT3, SNRNP40, IGFBP4, KIFC3, PROX1, STOX1, OBSL1, ZNF282, EXT1, TMEM131L, PACSIN2, MTUS1, ID1, PIK3AP1, CFAP43, FBLN7, KYAT1, UGGT1, MMAB, IGF1R, NR2F2, NLK, BET1L, CTSB,
STAB2, EBF3, NSMCE1, MAN2A1, LIPA, TMEM167B, ING2, SERPINF1, ARHGAP12, CHST3, SH2D4A, ATP2B1, GRAMD1A, SMC3, CFAP126, CCDC152, APBB2, RRAS, ZSWIM8, CDC14B, ECH1, NHLRC1, NAPB, JAK1, ZCCHC24,
UVRAG, MIR1-1HG, CHMP4B, TRIM71, FGR, NCOA4, RNF181, DUSP22, CACNA2D2, RNF44, TNRC6A, AFP, KREMEN1, TDRD7, CAP1, NDST1, PLXNA4, PCSK6, OR5AU1, CLASRP, AP1G2, PANK2, SMAP2, ZC3H14, CHMP3,
CARHSP1, SPTBN2, APMAP, AMDHD1, HES1, ZNF217, ACSL6, FGGY, RALBP1, SLC25A36, F10, PIM1, RNF32, SPATA2, IL17RE, GJA3, ATP8B1, SMOC1, NDUFA11, CDCA2, SLC22A11, ITPRID2, FAM110B, TLX1NB, C6orf89,
SLC41A3, NUBPL, SOWAHB, TEAD1, NCOA5, NKAP, FGD2, ASIP, PRKCZ, LRBA, MYO3B, CCBE1, CFAP299, NAA30, PIH1D1, GOLT1A, SULF1, MYADM, GSDMB, GBE1, WAPL, UGT2B10, CAPN2, PTCH1, SCRT2,
P3H4, TOX3, BORCS7, BIRC6, SF3A3, GNAI1, BCAR3, ATF6, TECPR2, RBPJ, EPS15, ANKRD29, SMTN, AHCYL1, HGC6.3, ZBTB20, TSKU, YIPF4, RAB7A, G6PC1, MCL1, BAAT, B4GALT2, MICOS10, RB1CC1,
ARHGEF10L, CADM1, UBE2D3, RHBDL3, CDK6, DLG1, PRDX1, ZGLP1, OSBPL1A, RALGPS2, MED23, PCF11, ZMIZ1, INPP5F, PDGFC, TNIP2, FRAT1, PTPRG, PARP4, USP13, TET1, UBAC1, ELOVL2, CKAP2L, CARMIL3,
DTD2, LRRFIP1, MMD, MGME1, TTLL4, SORL1, COX17, RAB23, ZNF608, CRY2, ERBB3, HNF4A, GRK4, ABCG2, WWC2, SLC2A4, CPEB3, PROSER2, GREB1, TRAPPC9, CYP4F11, NPNT, CCDC178, CCL20, CCDC42,
ZNF718, FGF9, MINDY1, MIX23, ARMC2, SEBOX, PSMD1, DTX1, SENP5, MAST2, ACOT6, EVA1A, TMEM164, IRF2BP2, PDCD2L, ADGRV1, MYO1G, IFT20, KCTD7, KANK4, SC5D, GRK5, LARGE1, PIP5K1B, PKM,
SENP7, PPFIBP2, GRK2, RNF103, PSMB1, FBXW2, SHLD1, RCC1, IRS1, FRYL, ALAS1, SLC44A1, IMPA2, RBFOX2, TEX56P, CDH4, SNX14, RPL13A, KRTAP3-1, CHKA, HSPA12B, HOOK3, HIP1, VMP1, ZNF552,
DHRS3, BLTP3B, GABRR3, FZD5, MEIS2, POLR2D, ZC3HAV1, ACSL4, DNAJC12, DIXDC1, CLPB, KARS1, TRAPPC12, ELMO1, ELOF1, OTOP1, COCH, WASHC3, ARRB1, GLIS3, RAB8B, HPD, EML4, FOXQ1, KLB,
C5orf15, MSH5, MINPP1, ERICH5, DAPK1, CTSL, KCNIP4, CCN5, SEPHS2, NPAS3, KDM4C, ACYP2, PIGK, USP49, SLC16A3, LRP5, FOXK2, RGN, EXOC6B, RETREG1, ARHGAP1, MANBA, HOMER2, AOPEP, SACK1B,
RHOBTB1, ELF2, SLC44A2, FAM135B, CRYL1, FMNL2, PPARD, CCNE2, NAA38, WSB2, NPC1, LRRK1, AHNAK, GSTO2, POLR3E, LMNA, ABT1, PDCD6IP, CNNM3, LDAH, ZBTB48, RXRA, SPTBN1, MYBPC3, KLHL5,
HEG1, HSD17B11, KLHDC1, CTNNBL1, MED27, ARRB2, RNF7, ESRP2, PTPN11, ELP4, ZC3H6, BRPF3, EXOSC2, TTLL5, WIPF3, BAHCC1, MRTFB, RAPGEF5, ALDH18A1, AP4S1, FLNB, NKPD1, TM4SF1, PMS1, SLC2A2,
TMC7, COQ8A, RAN, PPP2R5E, DEPDC1B, EPB41L2, FDFT1, TMEM181, PTPRC, PFKFB1, PON2, ZSCAN31, KIF9, ABCD3, SUN1, OTUD7B, HS6ST2, PTK2B, SCIMP, PRKG1, NF1, CLK4, AMD1, ARB2A, CDC37L1,
ADAM2, ANK3, STX10, AGTR1, PHC2, CHST9, RIN2, POLR2I, RIN1, MYLK, RHOBTB3, TSHZ2, PYY, CYP27A1, OSBPL2, NRSN2, NCKAP5, SLC43A1, ZNF143, FER1L5, IQGAP2, CR1, PKD1L1, NF2, CREB3L2,
NBPF10, ARID4A, PER2, LOXL4, CATSPERT, EVL, RCBTB1, PNKD, ZSCAN32, ELL2, SCNN1A, AFG2A, PLXNC1, RCL1, AKT3, CACHD1, SH3PXD2B, VSTM4, GLI2, ADCY10, APOH, TTLL2, ME2, PANK1, FOXJ3,
TYRO3, MPC1, SFRP1, SMURF2, HAVCR1, FBXL4, CDH1, SIRT4, LRRC32, PCBD2, RREB1, NALF1, CPT1A, VAT1L, CLSTN2, MGMT, REEP4, ANKRD39, SOX5, PLXND1, STEAP3, FOXN3, GPATCH1, H4C8, DKK3,
CPNE1, YBX1, FCHO1, RAB11FIP4, STK4, KCNC1, LGALS14, FBLN1, ARHGAP15, NUAK2, MLLT10, PTPN4, RUFY1, UST, PIGP, MYH10, INO80, GZMH, BNC2, GRIFIN, NEMP1, SMARCA1, ZNF407, LDLRAD4, KCNJ16,
KIAA1958, SLC22A3, SYNPO, FTH1, GYG1, ADNP, OGFR, APOLD1, DHX40, ANKRD44, BTBD16, PAX7, FARP1, BCL2L10, NADK, POC1A, PLCXD2, OS9, GTF2I, MIR1915HG, PDSS1, SIRT5, GRAMD4, GAPVD1, GATM,
ARID5B, LY75, PREP, MICALL2, SCGB2A2, RIC1, ITPKA, ANKH, COMP, R3HDM4, C21orf58, INHA, MYH7B, BRCA1, VPS35L, PDIA3, TSEN54, CARNMT1, HIPK2, SLCO2A1, SLC22A25, G2E3, SERPINA9, FBN3, KIF13A,
ARL15, RILPL1, SRP14, KDM4B, SCN1B, GOLGB1, PTGDS, SFXN2, GDF15, SPG11, LMX1A, ARID1A, AKR1D1, BACE1, TK1, KLHL23, CCDC86, ACP1, RAD18, SLC22A9, FBXW7, CSTPP1, IGF2BP3, SERP2, WWTR1,
RUFY3, EVI5, SLC39A14, CRYM, SDCBP2, MET, SYDE2, CALML3, STK17B, DAD1, NGEF, E4F1, BBX, TAF1D, PNN, PHAF1, CHPF, HS3ST3B1, TMEM98, RERE, ANTXR1, DOCK7, TFPI, NHERF2, RCAN1,
RRAGA, CAPN5, CNNM4, IQCK, PEDS1-UBE2V1, MAPK10, MACROH2A2, H3C7, ITM2C, NSUN4, CLDN1, PLXDC1, FRY, TRPM8, BPIFB4, MIER2, SYT15, TRIO, CHN2, CPNE5, CRYGC, TSHZ1, MRPS2, INTS3, CLDN3,
SULT6B1, DMGDH, ACTN4, CPQ, YLPM1, SLC2A9, SCMH1, TPH2, CSF3R, CYP19A1, KATNAL2, FBXO17, EMC9, MYO1B, FCRLA, NR6A1, FOXA1, VPS37C, TBC1D22A, SDC4, YPEL4, ATP9A, RBM17, ZDHHC7, SLC6A12,
ASAP2, SLC35B4, CBX8, STK16, CELF2, MRPS23, TIA1, MIMS2, TAF2, MGAT4A, STAMBP, TP53INP2, CCND1, ABCC2, AOX1, RSRC1, MTG2, COL9A3, MSMB, UBE4B, CNOT12, MEI1, RNGTT, CYTH3, ZNF792,
RAPGEF3, BIVM, PTPRD, WDR1, STARD13, AGPAT3, LRRC3, TXNRD2, TAF12, EDN1, SLIT1, AASDH, REL, TRNP1, SERPINA11, ARHGEF28, FAM114A1, RPGR, STRIP1, RPL7L1, DLGAP4, TOMM70, PLK1, CD36, ZNF532,
DUSP16, TAF1B, HOXD1, MAP3K20, XYLT1, ZNF141, MLLT1, BMERB1, MR1, STRN3, CHI3L2, PPP1R1A, MYO1E, PDE5A, PLCE1, ACAP3, DIP2A, SRC, TULP4, GPR39, ZNF385B, BCO1, FOXA2, CHD6, ANKS1A,
ARHGAP18, GUCD1, SLC35D4, EMC1, GAB2, CDC42EP2, SULT4A1, IL1R1, TGFBRAP1, EEF2K, FCHO2, PHLDA1, ADCY4, SIRPG, LYSET, DGLUCY, SNTA1, THRA, MIXL1, PLLP, TRAK1, ZNF181, FEM1B, LCORL, KLF12,
SSH2, SCGN, IL4R, SHB, ABAT, SH3PXD2A, UBE2E1, SREK1, FAM3B, MPP3, CPB2, TIMM13, KLF16, TMEM123, ATP11A, FRA10AC1, FASN, ENTPD1, TMEM51, SDC1, MARF1, PLXDC2, LRIG1, MRPS18A, LRRC25,
VTI1A, NELL2, F5, ARID1B, EDEM3, TENT4B, DHX32, ABCC11, CDYL, CDH18, PSMA3, PDK4, FAM50B, H4C3, MAP2K5, FURIN, ACY3, BRD9, KANK1, AKAP13, AUTS2, RCSD1, HIVEP2, CEMIP, NINJ2,
CDKL4, SPOCK2, FAM53A, STIMATE, PRKAR1B, CYP3A5, ACBD7, RNF213, CLHC1, CYP4F3, ZDHHC15, TBCEL, NPEPL1, FN1, EEPD1, ZDHHC18, CDKN1A, MB21D2, VPS13A, DPF3, ASAH2, MACROD2, CBLN3, SLC1A2, EBF4,
ISG20, FOXP1, BCOR, PWP1, TUT1, MSL1, AKIRIN1, PMF1, GPR108, MYO5B, SVIL, PSMF1, ITPR2, DSG2, NIPSNAP1, SLC13A3, MTHFD1L, APOA2, CCDC150, SYNJ2, TPST1, LUC7L3, CRADD, PAX5, VEZF1,
CUL3, TMPRSS3, VSNL1, KLHDC2, GFRA4, ADGRG3, COG1, MTRF1, IRF2BPL, MOV10L1, SCN9A, RAB5C, KDM3A, PHYH, CCDC83, SORBS2, GATA4, LEPR, NSD3, RPH3AL, FARP2, ZNF710, DCBLD1, ARL4D, SLC7A7,
SH3TC1, TNS3, SLC38A4, ANAPC1, ANKRD54, XTBD1, RIF1, ING4, PARD6B, LSR, DUSP6, ITPRIPL2, MEGF9, SDK1, IL1RAP, CELSR2, FHAD1, CGA, SYT2, BPIFA3, BICRAL, FOXJ1, GRIN2A, GNL1, PARN,
BCL6, MYT1, PTPRU, ANPEP, IQGAP1, MLPH, THSD4, PI4KA, RASA1, VILL, TBC1D15, REXO4, SAMHD1, IFRD2, TLE3, RAB43, RAC1, SMG6, KLHL35, CBFA2T3, KAT6A, SLC16A9, BUB1B, SFI1, CDC25C,
RTN4RL2, ODC1, ICAM4, SMG1, ZFAND3, DPP6, RAB3C, BRD2, HPX, STK38, EPB41L1, SPNS3, UGT2B11, TXNDC5, HACL1, AGBL5, BRCA2, SRGAP1, MYO18B, SUPT4H1, RMP64, CAMTA1, ENPP6, CSK, NARF,
RAB11FIP3, NOD2, OSBPL9, IER3, USP33, RRBP1, CDK3, POLE3, RHOH, SNTB1, STIL, KCNH1, KAT6B, NFE2L1, TGFBI, UBL7, C11orf24, OLA1, RARS2, SMIM14, HNRNPF, ANG, FARS2, IGF2BP1, PEX7,
TASOR2, INPP5A, HECTD1, GOT1, ADCY1, SLC12A6, NSUN6, IFT172, CIB4, LPP, ACOT8, ANKRD6, P2RY14, JPH2, NAXD, SLC3A2, TBCD, PLA2G2A, CSGALNACT1, CEP135, TRIM24, IDH3B, SUSD6, PCMTD1, HAPLN3,
VPS13B, STAM, SIX1, INTS14, XRN2, TFAP2E, RMI2, HABP2, RCOR1, BANF2, SBF2, GSAP, CORIN, WDR20, SH3YL1, CYFIP2, ROCK2, BCAS3, CPD, DDI2, WDR48, RPRD2, HIPK1, MBL2, CASTOR3P,
CIDEB, RABGAP1L, FOXP4, SGCE, MYO7A, KMT2E, HEY2, PRKCA, TNRC6B, GLO1, DRC8, ARHGEF18, MRAS, BTRC, CA1, UPB1, ADAMTS16, H2BC5, ALDH3A2, C9, NUP93, F7, MRPL1, CAMK2G, STRBP,
TRIB1, SKA1, TBX15, ZDHHC8, ZBTB40, CD14, EXOC7, CCSER2, MATN3, CDC14A, CUX1, METTL24, DOK6, ARHGEF2, MYPN, NBR1, SQOR, SLC17A2, FBXO31, MLN, PTPRK, KCNK3, THPO, ZMAT5, CLDN14,
SLC6A9, SPMIP4, ASB13, ANXA7, CARF, TMEM258, PHB1, SERPINA5, SNED1, VPS54, MPHOSPH9, CXCL17, C1orf159, MAZ, SBDS, DDR1, SAMD12, ZNF700, ARFGEF3, NHEJ1, TNFSF8, USP48, CAPN13, KIF5B, PECAM1,
L2HGDH, ANGPTL4, PAK2, ERBB4, GSTP1, ZNF585A, CPEB4, MAL2, TTC6, FBXL18
